Disease: keratitis
Species: Danio rerio
Database: Alliance of Genome Resources disease annotations
Description: A corneal disease that is characterized by inflammation of the cornea.
Identifier: DOID:4677
Synonyms: keratitides
Parent terms: is a corneal disease
Child terms with annotated genes: herpes simplex virus keratitis (4); autosomal dominant keratitis (3); corneal neovascularization (8); corneal ulcer (4); Keratitis-Ichthyosis-Deafness Syndrome (1); keratoconjunctivitis (8)
Evidence codes: IEA electronic annotation

Associated genes (36):
- si:dkey-26m3.3 (si:dkey-26m3.3): implicated via orthology, IEA based on NLRP3 (Hsa)
- nlrc11 (NLR family, CARD domain containing 11): implicated via orthology, IEA based on NLRP3 (Hsa)
- si:ch211-226o13.1 (si:ch211-226o13.1): implicated via orthology, IEA based on NLRP3 (Hsa)
- nlrp3 (NLR family pyrin domain containing 3): implicated via orthology, IEA based on NLRP3 (Hsa)
- si:dkey-121n8.7 (si:dkey-121n8.7): implicated via orthology, IEA based on NLRP3 (Hsa)
- nlrc9 (NLR family CARD domain containing 9): implicated via orthology, IEA based on NLRP3 (Hsa)
- nlrc8 (NLR family CARD domain containing 8): implicated via orthology, IEA based on NLRP3 (Hsa)
- il6 (interleukin 6 (interferon, beta 2)): implicated via orthology, IEA based on IL6 (Hsa)
- si:dkey-23k10.2 (si:dkey-23k10.2): implicated via orthology, IEA based on NLRP3 (Hsa)
- si:ch211-181d7.2 (si:ch211-181d7.2): implicated via orthology, IEA based on NLRP3 (Hsa)
- tlr4ba (toll-like receptor 4b, duplicate a): implicated via orthology, IEA based on TLR4 (Hsa) | marker via orthology, IEA based on TLR4 (Hsa), Tlr4 (Rno)
- si:dkeyp-100h4.1 (si:dkeyp-100h4.1): implicated via orthology, IEA based on NLRP3 (Hsa)
- tlr2 (toll-like receptor 2): marker via orthology, IEA based on TLR2 (Hsa)
- si:dkey-165e24.1 (si:dkey-165e24.1): implicated via orthology, IEA based on NLRP3 (Hsa)
- si:dkey-82i20.1 (si:dkey-82i20.1): implicated via orthology, IEA based on NLRP3 (Hsa)
- si:ch211-133h13.1 (si:ch211-133h13.1): implicated via orthology, IEA based on NLRP3 (Hsa)
- si:dkeyp-15a6.2 (si:dkeyp-15a6.2): implicated via orthology, IEA based on NLRP3 (Hsa)
- si:dkey-71l4.3 (si:dkey-71l4.3): implicated via orthology, IEA based on NLRP3 (Hsa)
- rnh1 (ribonuclease/angiogenin inhibitor 1): implicated via orthology, IEA based on NLRP3 (Hsa)
- si:ch73-286h23.3 (si:ch73-286h23.3): implicated via orthology, IEA based on NLRP3 (Hsa)
- nlrc7 (NLR family CARD domain containing 7): implicated via orthology, IEA based on NLRP3 (Hsa)
- si:dkey-71l4.4 (si:dkey-71l4.4): implicated via orthology, IEA based on NLRP3 (Hsa)
- si:ch211-149a19.3 (si:ch211-149a19.3): implicated via orthology, IEA based on NLRP3 (Hsa)
- si:ch211-207e19.2 (si:ch211-207e19.2): implicated via orthology, IEA based on NLRP3 (Hsa)
- si:ch211-76m11.3 (si:ch211-76m11.3): implicated via orthology, IEA based on NLRP3 (Hsa)
- si:ch211-181d7.1 (si:ch211-181d7.1): implicated via orthology, IEA based on NLRP3 (Hsa)
- si:ch211-196h16.5 (si:ch211-196h16.5): implicated via orthology, IEA based on NLRP3 (Hsa)
- si:ch73-24k9.2 (si:ch73-24k9.2): implicated via orthology, IEA based on NLRP3 (Hsa)
- nlrp12l (NLR family pyrin domain containing 12-like): implicated via orthology, IEA based on NLRP3 (Hsa)
- si:dkey-121n8.5 (si:dkey-121n8.5): implicated via orthology, IEA based on NLRP3 (Hsa)
- si:dkey-230i18.2 (si:dkey-230i18.2): implicated via orthology, IEA based on NLRP3 (Hsa)
- nlrp3l2 (NLR family pyrin domain containing 3-like 2): implicated via orthology, IEA based on NLRP3 (Hsa)
- si:ch211-187g4.1 (si:ch211-187g4.1): implicated via orthology, IEA based on NLRP3 (Hsa)
- si:dkeyp-77c4.1 (si:dkeyp-77c4.1): implicated via orthology, IEA based on NLRP3 (Hsa)
- si:dkey-11n14.1 (si:dkey-11n14.1): implicated via orthology, IEA based on NLRP3 (Hsa)
- si:dkey-7i4.1 (si:dkey-7i4.1): implicated via orthology, IEA based on NLRP3 (Hsa)

Further genes annotated to more specific terms (19):
flt1, il1fma, tnfb, pax6b, tnfaip6, itgav, ccr2, apoeb, fgf2, tnfa, apoea, ddr2b, pax6a, ddr2a, muc5d, serpinf1, maml1, gjb8, ccr11.1
